(3S)-3-hydroxyacyl-CoA dehydrogenase (NAD+) activity
Escherichia coli K-12, Gene Ontology annotations

Catalysis of the reaction: a (3S)-3-hydroxyacyl-CoA + NAD+ = a 3-oxoacyl-CoA + NADH + H+.

Identifier: GO:0003857
Parent terms: is a oxidoreductase activity, acting on the CH-OH group of donors, NAD or NADP as acceptor
Child terms with annotated genes: long-chain (3S)-3-hydroxyacyl-CoA dehydrogenase (NAD+) activity (2)
Aspect: molecular function
Evidence codes: IDA direct assay; IEA electronic annotation; IMP mutant phenotype

Genes annotated directly (4):
- fadB (multifunctional enoyl-CoA hydratase, 3-hydroxyacyl-CoA epimerase, Delta(3)-cis- Delta(2)-trans-enoyl-CoA isomerase, L-3-hydroxyacyl-CoA dehydrogenase): enables, IMP PMID:6402028; IDA PMID:8454629; IDA PMID:8755745; IEA
- fadI (3-ketoacyl-CoA thiolase FadI): enables, IDA PMID:12270828
- fadJ (multifunctional 3-hydroxyacyl-CoA dehydrogenase/3-hydroxyacyl-CoA epimerase/enoyl-CoA hydratase FadJ): enables, IDA PMID:12270828; IEA
- paaH (3-hydroxyadipyl-CoA dehydrogenase): enables, IDA PMID:20660314; IEA
